Organism: Drosophila melanogaster
Source: FlyEnrichr library GO Biological Process GeneRIF
Set type: genes linked to the term through PubMed papers that mention both

Genes (14):
- bam (bag of marbles)
- chic (chickadee)
- Dsor1 (Downstream of raf1)
- foxo (forkhead box, sub-group O)
- Ilp8 (Insulin-like peptide 8)
- ImpL2 (Ecdysone-inducible gene L2)
- InR (Insulin-like receptor)
- Lgr3 (Leucine-rich repeat-containing G protein-coupled receptor 3)
- lin-28 (lin-28)
- Nos (Nitric oxide synthase)
- ras (raspberry)
- Rbf (Retinoblastoma-family protein)
- usp (ultraspiracle)
- wg (wingless)

Gene set: insulin-like growth factor receptor signaling pathway (GO:0048009)
